Organism: Mus musculus
Source: Alliance of Genome Resources curated wild-type expression
Aspect: anatomical structure

Genes expressed here (405):
- 2510002D24Rik: (TS28, RNA in situ) PMID:29571919; (TS28, knock-in reporter) PMID:29571919; 1 more
- Aass: (TS28, RNA in situ) PMID:11163791
- Abi2: (TS28, RNA in situ) PMID:10995551
- Ablim2: (TS28, RNA in situ) PMID:17194709
- Ablim3: (TS28, RNA in situ) PMID:17194709
- Acin1: (TS28, RNA in situ) PMID:15226823
- Adam11: (TS28, RNA in situ) PMID:12088751
- Adcy1: (TS28, RNA in situ) PMID:15844169; (TS28, RNA in situ) PMID:16615126
- Adcy2: (TS28, RNA in situ) PMID:16615126
- Adcy3: (TS28, RNA in situ) PMID:16615126
- Adcy5: (TS28, RNA in situ) PMID:16615126
- Adcy6 (adenylate cyclase 6): (TS28, RNA in situ) PMID:16615126
- Adcy9: (TS28, RNA in situ) PMID:16615126
- Adgrl1: (TS27, RNA in situ) PMID:38713721
- Adgrl2: (TS27, RNA in situ) PMID:38713721
- Adgrl3 (adhesion G protein-coupled receptor L3): (TS27, RNA in situ) PMID:38713721
- Adrb2: (TS28, immunohistochemistry) PMID:21224388
- Ahi1: (TS28, immunohistochemistry) PMID:18785627
- Amigo1: (TS28, RNA in situ) PMID:12629050
- Amigo2: (TS28, RNA in situ) PMID:31787886
- Apc2: (TS28, RNA in situ) PMID:15018807
- Arc: (TS28, RNA in situ) PMID:25450958
- Arf1: (TS28, immunohistochemistry) PMID:38227057
- Arf2: (TS28, immunohistochemistry) PMID:38227057
- Arf3: (TS28, immunohistochemistry) PMID:38227057
- Arhgap8 (Rho GTPase activating protein 8): (TS28, immunohistochemistry) PMID:41862576
- Arhgdia: (TS27, RNA in situ) PMID:16054116; (TS28, RNA in situ) PMID:16054116
- Arhgdig (Rho GDP dissociation inhibitor gamma): (TS28, RNA in situ) PMID:16054116; (TS27, RNA in situ) PMID:16054116
- Arhgef9 (CDC42 guanine nucleotide exchange factor 9): (TS28, RNA in situ) PMID:11168555
- Asic1: (TS28, RNA in situ) PMID:9037075
- Asic2: (TS28, RNA in situ) PMID:9037075
- Aspm: (TS28, RNA in situ) PMID:12355089
- Atp1b2: (TS28, immunohistochemistry) PMID:28373281
- Atp2b1 (ATPase, Ca++ transporting, plasma membrane 1): (TS26, RNA in situ) PMID:10434059
- Atp6v1b2 (ATPase, H+ transporting, lysosomal V1 subunit B2): (TS28, RNA in situ) PMID:15226823
- Atp8a1: (TS28, RNA in situ) PMID:11015572
- Atrnl1 (attractin like 1): (TS28, RNA in situ) PMID:14531729
- Atrx: (TS28, immunohistochemistry) PMID:15668733; (TS27, immunohistochemistry) PMID:15668733
- Atxn7: (TS28, immunohistochemistry) PMID:12039035
- Avpr1b (arginine vasopressin receptor 1B): (TS28, knock-in reporter) PMID:31787886
- B3galt1: (TS28, RNA in situ) PMID:12633872
- B4galt2: (TS28, RNA in situ) PMID:11145975
- B4galt5: (TS28, RNA in situ) PMID:11145975
- Bcat1: (TS28, RNA in situ) PMID:17150414; (TS27, RNA in situ) PMID:17150414
- Bcl11a (BCL11 transcription factor A): (TS28, RNA in situ) PMID:15465497; (TS26, RNA in situ) PMID:15465497
- Bcl11b: (TS28, RNA in situ) PMID:15465497; (TS28, immunohistochemistry) PMID:24154525
- Bhlhe22: (TS27, RNA in situ) PMID:12175497; (TS28, RNA in situ) PMID:12175497
- Bmi1: (TS28, RNA in situ) PMID:16786585
- Bok: (TS28, RNA in situ) PMID:31787886
- Bsg: (TS28, RNA in situ) PMID:9572580
- Cables1: (TS28, immunohistochemistry) PMID:10896159
- Cacna1d: (TS28, immunohistochemistry) PMID:21224388
- Cadm1: (TS27, RNA in situ) PMID:11711859
- Cadps: (TS28, immunohistochemistry) PMID:16506193; (TS28, RNA in situ) PMID:16506193
- Cadps2: (TS26, RNA in situ) PMID:24952961; (TS28, RNA in situ) PMID:24952961
- Camk1: (TS26, RNA in situ) PMID:17056143; (TS27, RNA in situ) PMID:17056143
- Camk1d: (TS26, RNA in situ) PMID:17056143; (TS27, RNA in situ) PMID:17056143
- Camk1g: (TS26, RNA in situ) PMID:17056143; (TS27, RNA in situ) PMID:17056143
- Cask: (TS28, immunohistochemistry) PMID:16874800
- Casp3: (TS28, immunohistochemistry) PMID:26115514
- Cbs: (TS28, immunohistochemistry) PMID:12588964
- Cbx7: (TS28, RNA in situ) PMID:16786585
- Cc2d1a: (TS27, RNA in situ) PMID:16033914
- Ccnd2: (TS28, immunohistochemistry) PMID:16627858
- Cdh10: (TS27, RNA in situ) PMID:22102170
- Cdh11 (cadherin 11): (TS27, RNA in situ) PMID:22102170
- Cdh12: (TS28, RNA in situ) PMID:20723620; (TS27, RNA in situ) PMID:22102170
- Cdh18: (TS27, RNA in situ) PMID:22102170
- Cdh19: (TS27, RNA in situ) PMID:22102170
- Cdh20 (cadherin 20): (TS27, RNA in situ) PMID:22102170
- Cdh22: (TS28, RNA in situ) PMID:20723620; (TS27, RNA in situ) PMID:22102170
- Cdh24: (TS27, RNA in situ) PMID:22102170
- Cdh8: (TS27, RNA in situ) PMID:22102170
- Cdk5r1: (TS26, RNA in situ) PMID:11859196
- Cdk5r2: (TS26, RNA in situ) PMID:11859196
- Cdnf: (TS28, RNA in situ) PMID:17611540; (TS28, immunohistochemistry) PMID:17611540; 1 more
- Cep295nl: (TS28, RNA in situ) PMID:16985004
- Chd2: (TS28, RNA in situ) PMID:30277262
- Chd5: (TS26, immunohistochemistry) PMID:24120991
- Chd7: (TS28, RNA in situ) PMID:30277262
- Chd8: (TS28, RNA in situ) PMID:30277262
- Chl1 (cell adhesion molecule L1-like): (TS28, RNA in situ) PMID:10103075
- Chrd: (TS28, RNA in situ) PMID:10767089
- Ciao1: (TS28, RNA in situ) PMID:15226823
- Cip2a: (TS28, immunohistochemistry) PMID:20447748
- Cited1: (TS28, RNA in situ) PMID:17047318
- Clca3a1: (TS28, RNA in situ) PMID:19210762
- Clcn3 (chloride channel, voltage-sensitive 3): (TS28, RNA in situ) PMID:7665160
- Clmp: (TS28, RNA in situ) PMID:33408624
- Cln3: (TS27, immunohistochemistry) PMID:25303899
- Cln5 (ceroid-lipofuscinosis, neuronal 5): (TS27, immunohistochemistry) PMID:25303899; (TS28, immunohistochemistry) PMID:15207259
- Cln8: (TS27, RNA in situ) PMID:15826318; (TS28, RNA in situ) PMID:15826318
- Cntnap5c: (TS28, RNA in situ) PMID:18949514
- Cplx2: (TS28, immunohistochemistry) PMID:7635198
- Crbn: (TS28, immunohistochemistry) PMID:20131966
- Cul5: (TS26, knock-in reporter) PMID:30269386; (TS27, knock-in reporter) PMID:30269386; 1 more
- Cycs: (TS28, immunohistochemistry) PMID:23395375
- Cyfip1: (TS28, immunohistochemistry) PMID:31853374
- Cyfip2: (TS28, immunohistochemistry) PMID:31853374
- Cygb: (TS28, RNA in situ) PMID:16899760
- Cyp26b1 (cytochrome P450, family 26, subfamily b, polypeptide 1): (TS28, RNA in situ) PMID:11744378
- D130043K22Rik: (TS28, RNA in situ) PMID:16600991
- Dagla: (TS28, RNA in situ) PMID:40497964
- Dcc: (TS26, RNA in situ) PMID:11044395
- Dclk1: (TS28, RNA in situ) PMID:33485913
- Dip2b: (TS28, knock-in reporter) PMID:32153366
- Disc1: (TS26, immunohistochemistry) PMID:18620078; (TS27, immunohistochemistry) PMID:18620078; 4 more
- Dkk3: (TS28, RNA in situ) PMID:15527894
- Dner: (TS28, immunohistochemistry) PMID:11950833
- Draxin: (TS28, knock-in reporter) PMID:19808066
- Dscaml1: (TS28, RNA in situ) PMID:11453658
- Dtx3l: (TS28, RNA in situ) PMID:18069692
- Efna5 (ephrin A5): (TS26, immunohistochemistry) PMID:20738842
- Elfn1: (TS28, immunohistochemistry) PMID:25047565
- Elmo1: (TS28, RNA in situ) PMID:31521773
- Elmo2: (TS28, RNA in situ) PMID:31521773
- Elmo3: (TS28, RNA in situ) PMID:31521773
- Enah: (TS28, knock-in reporter) PMID:10069337
- Epha4: (TS27, immunohistochemistry) PMID:14516691; (TS28, immunohistochemistry) PMID:14516691
- Epha5: (TS28, knock-in reporter) PMID:19326470; (TS27, knock-in reporter) PMID:19326470; 1 more
- Ephb1: (TS26, RNA in situ) PMID:10729342
- Ercc3: (TS27, RNA in situ) PMID:7805288
- Ern1: (TS28, RNA in situ) PMID:11146108
- Fam124b: (TS28, immunohistochemistry) PMID:23285124
- Fbxo41: (TS28, knock-in reporter) PMID:26063905
- Fez1: (TS28, immunohistochemistry) PMID:18647754
- Fkbp15: (TS28, RNA in situ) PMID:16756961
- Fmn2 (formin 2): (TS27, RNA in situ) PMID:10781961; (TS28, RNA in situ) PMID:15053972; 1 more
- Foxo1: (TS28, RNA in situ) PMID:16326148
- Foxo3: (TS28, RNA in situ) PMID:16326148
- Foxo6: (TS28, RNA in situ) PMID:12857750; (TS28, RNA in situ) PMID:16326148
- Foxp1: (TS28, immunohistochemistry) PMID:12687690; (TS28, RNA in situ) PMID:12687690; 2 more
- Frs2: (TS26, RNA in situ) PMID:15094036
- Frs3: (TS26, RNA in situ) PMID:15094036
- Fstl1: (TS27, RNA in situ) PMID:19595790; (TS28, RNA in situ) PMID:19595790
- Fyn: (TS28, RNA in situ) PMID:9655502
- Gad1: (TS26, knock-in reporter) PMID:30699338; (TS28, immunohistochemistry) PMID:27713499; 2 more
- Gad2: (TS28, RNA in situ) PMID:33408624
- Gadd45a: (TS28, RNA in situ) PMID:25450958
- Gadd45b: (TS28, RNA in situ) PMID:25450958
- Gadd45g: (TS28, RNA in situ) PMID:25450958
- Galnt17: (TS28, RNA in situ) PMID:7808217
- Gfap: (TS28, immunohistochemistry) PMID:31142229; (TS28, immunohistochemistry) PMID:27713499; 1 more
- Gfra4: (TS28, RNA in situ) PMID:10958791
- Gpr12: (TS28, RNA in situ) PMID:12574419
- Gpr142: (TS26, RNA in situ) PMID:16378626
- Gpr158: (TS28, RNA in situ) PMID:28851741
- Gpr26: (TS28, RNA in situ) PMID:17363172
- Gprc5b: (TS28, RNA in situ) PMID:28851741
- Gprin1: (TS28, RNA in situ) PMID:18729205; (TS28, immunohistochemistry) PMID:18729205
- Grik4: (TS26, RNA in situ) PMID:19020026; (TS26, RNA in situ) PMID:10729342
- Grn: (TS28, knock-in reporter) PMID:20737593; (TS28, immunohistochemistry) PMID:20737593
- Gzmk: (TS28, RNA in situ) PMID:10407175
- H13: (TS28, RNA in situ) PMID:12972007
- Hcn1: (TS28, immunohistochemistry) PMID:25761792
- Hcn2 (hyperpolarization-activated, cyclic nucleotide-gated K+ 2): (TS28, immunohistochemistry) PMID:25761792
- Hcn4: (TS28, immunohistochemistry) PMID:25761792
- Hdac1: (TS28, immunohistochemistry) PMID:18651664
- Hip1r: (TS28, RNA in situ) PMID:24712472
- Homer1: (TS28, RNA in situ) PMID:32070057
- Homer2: (TS28, RNA in situ) PMID:32070057
- Homer3: (TS28, RNA in situ) PMID:32070057; (TS28, immunohistochemistry) PMID:32070057
- Hopx: (TS28, RNA in situ) PMID:15967424
- Hspa5 (heat shock protein family A (Hsp70) member 5): (TS28, immunohistochemistry) PMID:16282978
- Htr1b: (TS27, RNA in situ) PMID:16824687
- Hyls1: (TS28, RNA in situ) PMID:15843405
- Igfbpl1: (TS26, RNA in situ) PMID:17175204
- Iglon5: (TS27, RNA in situ) PMID:34599206; (TS28, RNA in situ) PMID:34599206
- Il17b: (TS28, RNA in situ) PMID:11738356
- Ina: (TS28, RNA in situ) PMID:7720210; (TS27, RNA in situ) PMID:7720210
- Inka2: (TS28, knock-in reporter) PMID:36301793
- Inpp5f: (TS28, RNA in situ) PMID:21424340
- Insm2: (TS28, immunohistochemistry) PMID:21343251
- Ippk: (TS28, knock-in reporter) PMID:15939868
- Jph3: (TS28, RNA in situ) PMID:14559359
- Jph4: (TS28, RNA in situ) PMID:14559359
- Kcnip1: (TS28, RNA in situ) PMID:16112838
- Kcnip2: (TS28, RNA in situ) PMID:16112838
- Kcnip3: (TS28, RNA in situ) PMID:16112838
- Kcnip4: (TS28, RNA in situ) PMID:16112838
- Kcnq2: (TS28, RNA in situ) PMID:9666519
- Kdm4b: (TS28, RNA in situ) PMID:27023172
- Kif17: (TS28, immunohistochemistry) PMID:17961552; (TS28, immunohistochemistry) PMID:10846156
- Kirrel1 (kirre like nephrin family adhesion molecule 1): (TS28, immunohistochemistry) PMID:16874800
- Kirrel3: (TS28, immunohistochemistry) PMID:16874800
- Kit: (TS28, RNA in situ) PMID:1811937
- Kmt5b: (TS27, RNA in situ) PMID:36897941
- Kndc1: (TS28, immunohistochemistry) PMID:17984326
- L1cam: (TS28, RNA in situ) PMID:10103075
- Lhx2: (TS28, RNA in situ) PMID:15226823; (TS28, RNA in situ) PMID:10330499
- Lhx9: (TS28, RNA in situ) PMID:9880598; (TS28, RNA in situ) PMID:10330499
- Lingo1: (TS28, immunohistochemistry) PMID:18186492; (TS27, immunohistochemistry) PMID:18186492
- Lmo4: (TS28, RNA in situ) PMID:10512198
- Lncenc1: (TS28, knock-in reporter) PMID:26034286
- Lpar4: (TS27, immunohistochemistry) PMID:41411209; (TS28, immunohistochemistry) PMID:41411209
- Lrp10: (TS28, RNA in situ) PMID:11123907
- Lrrc14: (TS28, RNA in situ) PMID:19720120
- Lrrk2: (TS27, RNA in situ) PMID:20403420
- Lsamp: (TS28, RNA in situ) PMID:34599206; (TS27, RNA in situ) PMID:34599206
- Ly6h: (TS28, RNA in situ) PMID:16236524
- Lynx1: (TS28, RNA in situ) PMID:16236524
- Macrod2: (TS27, immunohistochemistry) PMID:30227424; (TS28, immunohistochemistry) PMID:30227424
- Maged1: (TS28, RNA in situ) PMID:12204258
- Manf: (TS28, RNA in situ) PMID:18718866; (TS28, immunohistochemistry) PMID:18718866
- Map2: (TS28, immunohistochemistry) PMID:19576965; (TS28, immunohistochemistry) PMID:28851741; 2 more
- Map2k4: (TS28, RNA in situ) PMID:10095085; (TS28, immunohistochemistry) PMID:10095085
- Mapk8ip3: (TS28, immunohistochemistry) PMID:11274738
- Mbd5: (TS28, knock-in reporter) PMID:25001218
- Mbp: (TS28, immunohistochemistry) PMID:26115514
- Mirlet7d (microRNA let7d): (TS27, RNA in situ) PMID:31653921
- Mrap: (TS28, RNA in situ) PMID:12036298
- Mtmr2 (myotubularin related protein 2): (TS28, RNA in situ) PMID:12045210
- Nanos1: (TS28, knock-in reporter) PMID:12834871
- Ncs1: (TS28, RNA in situ) PMID:9030700
- Ndel1: (TS28, immunohistochemistry) PMID:11163260
- Nefl: (TS27, RNA in situ) PMID:7720210
- Negr1: (TS27, RNA in situ) PMID:34599206; (TS28, RNA in situ) PMID:34599206
- Nek6: (TS28, RNA in situ) PMID:11744387
- Neo1: (TS28, RNA in situ) PMID:23457482
- Neto1: (TS28, RNA in situ) PMID:15464227; (TS26, RNA in situ) PMID:15464227
- Neto2: (TS28, RNA in situ) PMID:15464227
- Neurod6: (TS28, knock-in reporter) PMID:17146780; (TS27, RNA in situ) PMID:11683995
- Neurog3: (TS28, immunohistochemistry) PMID:20235092; (TS28, RNA in situ) PMID:20235092
- Nexmif: (TS28, RNA in situ) PMID:22531377; (TS28, immunohistochemistry) PMID:22531377
- Nkx3-1: (TS26, RNA in situ) PMID:10729342
- Nme1: (TS28, immunohistochemistry) PMID:17033939; (TS27, RNA in situ) PMID:17033939
- Npc1: (TS28, RNA in situ) PMID:10936208
- Npy2r: (TS28, RNA in situ) PMID:9722158
- Nr2c2: (TS28, RNA in situ) PMID:9006963
- Nrbp2: (TS28, RNA in situ) PMID:18619852; (TS27, RNA in situ) PMID:18619852; 1 more
- Nrp2: (TS28, RNA in situ) PMID:20006658
- Nsdhl: (TS28, immunohistochemistry) PMID:19631568; (TS28, immunohistochemistry) PMID:21129721
- Nwd2: (TS28, RNA in situ) PMID:36341976
- Ogfrl1: (TS28, RNA in situ) PMID:21862448
- Opcml: (TS27, RNA in situ) PMID:34599206; (TS28, RNA in situ) PMID:34599206
- Ophn1: (TS28, RNA in situ) PMID:12932438
- Otud6b: (TS28, knock-in reporter) PMID:28343629
- Pafah1b1: (TS28, RNA in situ) PMID:22522921
- Pag1: (TS28, RNA in situ) PMID:21915273
- Pcdha10: (TS28, RNA in situ) PMID:9655502
- Pcdha11: (TS28, RNA in situ) PMID:9655502
- Pcdha12: (TS28, RNA in situ) PMID:9655502
- Pcdha4 (protocadherin alpha 4): (TS28, RNA in situ) PMID:9655502
- Pcdha5: (TS28, RNA in situ) PMID:9655502
- Pcdha6: (TS28, RNA in situ) PMID:9655502
- Pcdha7 (protocadherin alpha 7): (TS28, RNA in situ) PMID:9655502
- Pcdha9: (TS28, RNA in situ) PMID:9655502
- Pcdhb16: (TS28, immunohistochemistry) PMID:18279309
- Pcdhga12: (TS28, RNA in situ) PMID:15964765
- Pcdhga4: (TS28, RNA in situ) PMID:15964765
- Phactr1: (TS27, immunohistochemistry) PMID:28803787; (TS28, immunohistochemistry) PMID:28803787
- Phactr2: (TS28, RNA in situ) PMID:22766235; (TS27, RNA in situ) PMID:22766235
- Phc2 (polyhomeotic 2): (TS28, RNA in situ) PMID:15580621
- Pikfyve: (TS28, RNA in situ) PMID:15018809
- Pip4k2a: (TS28, RNA in situ) PMID:15018809
- Pip4k2b: (TS28, RNA in situ) PMID:15018809
- Pip4k2c (phosphatidylinositol-5-phosphate 4-kinase, type II, gamma): (TS28, RNA in situ) PMID:15018809
- Pip5k1a (phosphatidylinositol-4-phosphate 5-kinase, type 1 alpha): (TS28, RNA in situ) PMID:15018809
- Pip5k1b: (TS28, RNA in situ) PMID:15018809
- Pip5k1c: (TS28, RNA in situ) PMID:15018809
- Pitpnc1 (phosphatidylinositol transfer protein, cytoplasmic 1): (TS28, RNA in situ) PMID:12562526
- Pitpnm1: (TS28, RNA in situ) PMID:12562526
- Pitpnm2: (TS28, RNA in situ) PMID:12562526
- Plagl1: (TS27, RNA in situ) PMID:11578877; (TS28, RNA in situ) PMID:11578877
- Plch1: (TS28, RNA in situ) PMID:15226823
- Plk1: (TS28, immunohistochemistry) PMID:36067731
- Plp1: (TS28, immunohistochemistry) PMID:10493736
- Plxna1 (plexin A1): (TS27, RNA in situ) PMID:11241833; (TS28, RNA in situ) PMID:11241833
- Plxna2: (TS28, RNA in situ) PMID:11241833; (TS27, RNA in situ) PMID:11241833
- Plxna3: (TS27, RNA in situ) PMID:11241833; (TS28, RNA in situ) PMID:11241833
- Plxna4: (TS27, RNA in situ) PMID:12591607
- Plxnc1: (TS27, RNA in situ) PMID:11683995
- Pmm1: (TS28, immunohistochemistry) PMID:16115222
- Pmm2: (TS28, immunohistochemistry) PMID:16115222
- Pnck: (TS26, RNA in situ) PMID:17056143; (TS27, RNA in situ) PMID:17056143; 1 more
- Podxl: (TS27, RNA in situ) PMID:15661640; (TS28, RNA in situ) PMID:15661640
- Ppfia2: (TS28, immunohistochemistry) PMID:21618221
- Ppp2r5a: (TS28, RNA in situ) PMID:15095873
- Ppp2r5b: (TS28, RNA in situ) PMID:15095873
- Ppp2r5c: (TS28, RNA in situ) PMID:15095873
- Ppp2r5d: (TS28, RNA in situ) PMID:15095873
- Ppp2r5e: (TS28, RNA in situ) PMID:15095873
- Prdm8: (TS28, RNA in situ) PMID:19050759
- Prdx2: (TS28, RNA in situ) PMID:15226823
- Prickle1: (TS28, knock-in reporter) PMID:23420014; (TS27, RNA in situ) PMID:23420014; 1 more
- Prkaca: (TS28, RNA in situ) PMID:2619996
- Prkacb: (TS28, RNA in situ) PMID:2619996
- Prkar1a: (TS28, RNA in situ) PMID:2619996
- Prkar1b: (TS28, RNA in situ) PMID:2619996
- Prkar2a: (TS28, RNA in situ) PMID:2619996
- Prkar2b: (TS28, RNA in situ) PMID:2619996
- Prkn: (TS28, immunohistochemistry) PMID:11675120
- Prmt8: (TS28, immunohistochemistry) PMID:19576965
- Prune1: (TS28, immunohistochemistry) PMID:17033939; (TS27, RNA in situ) PMID:17033939
- Ptgs2os2: (TS28, knock-in reporter) PMID:26034286
- Ptprd: (TS27, RNA in situ) PMID:27026654; (TS28, immunohistochemistry) PMID:27026654
- Ptprg: (TS28, knock-in reporter) PMID:16782895
- Ptprk: (TS28, RNA in situ) PMID:9510027
- Pvalb: (TS28, immunohistochemistry) PMID:29184203; (TS28, immunohistochemistry) PMID:25047565; 2 more
- Racgap1: (TS28, knock-in reporter) PMID:11287179
- Rack1: (TS28, immunohistochemistry) PMID:16414032
- Rai1: (TS28, knock-in reporter) PMID:17517686
- Rbfox1 (RNA binding protein, fox-1 homolog (C. elegans) 1): (TS26, RNA in situ) PMID:21346316; (TS28, RNA in situ) PMID:21346316; 1 more
- Rbfox3: (TS28, immunohistochemistry) PMID:18651664; (TS28, immunohistochemistry) PMID:31142229
- Rgma: (TS28, RNA in situ) PMID:23457482; (TS28, RNA in situ) PMID:15053976
- Rgmb (repulsive guidance molecule family member B): (TS28, RNA in situ) PMID:23457482; (TS28, RNA in situ) PMID:15053976
- Ring1: (TS28, RNA in situ) PMID:16786585
- Robo1: (TS28, RNA in situ) PMID:24952961
- Rspo1: (TS28, RNA in situ) PMID:37651925
- Rtn4r (reticulon 4 receptor): (TS28, RNA in situ) PMID:14664809
- Rtn4rl1: (TS28, RNA in situ) PMID:14664809
- Rtn4rl2: (TS28, RNA in situ) PMID:14664809
- Rufy3: (TS28, RNA in situ) PMID:15939374
- Ryr1: (TS28, RNA in situ) PMID:10788707; (TS27, RNA in situ) PMID:10788707
- Ryr2: (TS27, RNA in situ) PMID:10788707
- Ryr3: (TS28, RNA in situ) PMID:10788707; (TS27, RNA in situ) PMID:10788707
- Scarb2: (TS28, RNA in situ) PMID:15226823
- Scg5: (TS28, RNA in situ) PMID:7824189
- Sebox (SEBOX homeobox): (TS28, RNA in situ) PMID:10922053
- Sema4f: (TS26, RNA in situ) PMID:21945643; (TS28, RNA in situ) PMID:21945643; 1 more
- Sema6c: (TS28, RNA in situ) PMID:17029982
- Septin1: (TS28, immunohistochemistry) PMID:32146512
- Serpinb6a: (TS27, RNA in situ) PMID:9875564
- Sez6: (TS27, RNA in situ) PMID:12351182
- Sgk1: (TS28, RNA in situ) PMID:11335130
- Sgsm1: (TS28, RNA in situ) PMID:17509819
- Sh3gl1: (TS28, RNA in situ) PMID:10816441
- Sh3gl2: (TS28, RNA in situ) PMID:10816441
- Sh3gl3: (TS28, RNA in situ) PMID:10816441
- Shank3: (TS28, knock-in reporter) PMID:25852484
- Sil1: (TS28, immunohistochemistry) PMID:16282978
- Slc12a5: (TS26, immunohistochemistry) PMID:30699338; (TS26, RNA in situ) PMID:14648690; 1 more
- Slc17a5: (TS28, immunohistochemistry) PMID:16023578
- Slc17a6: (TS28, RNA in situ) PMID:33408624
- Slc17a7: (TS28, RNA in situ) PMID:33408624; (TS28, immunohistochemistry) PMID:27713499
- Slc1a2: (TS27, RNA in situ) PMID:8601800; (TS28, RNA in situ) PMID:8601800
- Slc1a3: (TS28, RNA in situ) PMID:8601800
- Slc29a4: (TS28, immunohistochemistry) PMID:17408864; (TS28, RNA in situ) PMID:17408864
- Slc30a3: (TS28, RNA in situ) PMID:12401442
- Slc8a1: (TS28, RNA in situ) PMID:11544089
- Slit3: (TS28, RNA in situ) PMID:15226823
- Slitrk1: (TS26, RNA in situ) PMID:19924824; (TS28, RNA in situ) PMID:19924824
- Slitrk2: (TS28, RNA in situ) PMID:19924824; (TS26, RNA in situ) PMID:19924824
- Slitrk3: (TS26, RNA in situ) PMID:19924824; (TS28, RNA in situ) PMID:19924824
- Slitrk4: (TS28, RNA in situ) PMID:19924824; (TS26, RNA in situ) PMID:19924824
- Slitrk5: (TS28, RNA in situ) PMID:19924824; (TS26, RNA in situ) PMID:19924824
- Slk: (TS28, immunohistochemistry) PMID:12480135
- Snx3: (TS28, RNA in situ) PMID:20817026; (TS26, RNA in situ) PMID:20817026
- Socs2: (TS28, RNA in situ) PMID:10867663; (TS27, RNA in situ) PMID:10867663
- Sorcs1 (sortilin-related VPS10 domain containing receptor 1): (TS28, RNA in situ) PMID:18315530
- Sorcs2: (TS28, RNA in situ) PMID:24715575; (TS27, RNA in situ) PMID:24715575
- Spire1: (TS28, RNA in situ) PMID:15053972
- Spon1: (TS28, RNA in situ) PMID:10409509
- Srgap1: (TS27, RNA in situ) PMID:19137586; (TS28, RNA in situ) PMID:19137586
- Srgap2: (TS27, RNA in situ) PMID:19137586; (TS28, RNA in situ) PMID:19137586
- Srgap3: (TS27, RNA in situ) PMID:19137586; (TS28, RNA in situ) PMID:19137586
- Sst: (TS28, immunohistochemistry) PMID:25047565
- Stx12: (TS28, immunohistochemistry) PMID:12172780; (TS26, immunohistochemistry) PMID:12172780; 1 more
- Sybu: (TS27, immunohistochemistry) PMID:16750881
- Syngr1: (TS28, RNA in situ) PMID:9760194
- Syp: (TS27, immunohistochemistry) PMID:22822464; (TS28, immunohistochemistry) PMID:16374801
- Tafa1: (TS28, knock-in reporter) PMID:32123192
- Tardbp: (TS28, knock-in reporter) PMID:20040602
- Tbata: (TS28, immunohistochemistry) PMID:17961552; (TS28, RNA in situ) PMID:17961552; 1 more
- Tbr1: (TS28, RNA in situ) PMID:7619531
- Tenm1: (TS28, immunohistochemistry) PMID:12915301; (TS28, RNA in situ) PMID:16919471; 1 more
- Tenm2: (TS28, RNA in situ) PMID:12915301; (TS27, RNA in situ) PMID:38713721; 1 more
- Tenm3: (TS27, RNA in situ) PMID:38713721
- Tenm4: (TS28, RNA in situ) PMID:12915301; (TS27, RNA in situ) PMID:38713721
- Tlcd4: (TS28, knock-in reporter) PMID:42087192
- Tmeff1 (transmembrane protein with EGF-like and two follistatin-like domains 1): (TS28, RNA in situ) PMID:11025219
- Tmem132d: (TS28, RNA in situ) PMID:35690356
- Tmem132e: (TS28, RNA in situ) PMID:35690356
- Tmem50b: (TS28, RNA in situ) PMID:18541381
- Tmlhe (trimethyllysine hydroxylase, epsilon): (TS28, RNA in situ) PMID:17408883
- Tmod2: (TS28, knock-in reporter) PMID:12799133
- Tnfaip1: (TS28, immunohistochemistry) PMID:24737445
- Tnfrsf19: (TS27, RNA in situ) PMID:12763585
- Tnk2: (TS28, RNA in situ) PMID:16750431; (TS27, RNA in situ) PMID:16750431; 1 more
- Tnmd: (TS28, RNA in situ) PMID:11357195
- Tpp1: (TS27, immunohistochemistry) PMID:25303899
- Trak1: (TS28, immunohistochemistry) PMID:23395375
- Trpc4: (TS28, RNA in situ) PMID:17345099; (TS28, immunohistochemistry) PMID:17345099
- Tspan5 (tetraspanin 5): (TS28, RNA in situ) PMID:11472858; (TS27, RNA in situ) PMID:11472858
- Tspyl2: (TS28, immunohistochemistry) PMID:16374801
- Tuba8: (TS26, RNA in situ) PMID:19896110; (TS28, RNA in situ) PMID:19896110; 1 more
- Ufd1: (TS28, immunohistochemistry) PMID:14614146
- Ulk4: (TS28, immunohistochemistry) PMID:24284070
- Unc5a: (TS28, RNA in situ) PMID:23457482
- Unc5b (unc-5 netrin receptor B): (TS28, RNA in situ) PMID:23457482
- Unc5c: (TS28, RNA in situ) PMID:23457482
- Unc5d: (TS28, RNA in situ) PMID:23457482
- Uqcrq: (TS28, RNA in situ) PMID:16901643
- Usp8: (TS27, immunohistochemistry) PMID:20633544
- Utp3 (UTP3 small subunit processome component): (TS28, RNA in situ) PMID:11404095
- Vps35: (TS28, knock-in reporter) PMID:23259059
- Wdr45: (TS28, immunohistochemistry) PMID:34799629; (TS27, immunohistochemistry) PMID:34799629
- Wfs1: (TS27, RNA in situ) PMID:24694561; (TS28, RNA in situ) PMID:24694561
- Wiz: (TS28, RNA in situ) PMID:9795207
- Wnk1: (TS28, RNA in situ) PMID:23451271
- Xbp1: (TS28, RNA in situ) PMID:17890727
- Zbtb20 (zinc finger and BTB domain containing 20): (TS27, RNA in situ) PMID:11744704; (TS27, immunohistochemistry) PMID:11744704
- Zcchc18: (TS28, RNA in situ) PMID:15939374
- Zdhhc2: (TS28, RNA in situ) PMID:21862448
- Zfp2: (TS28, RNA in situ) PMID:3409867

Further genes annotated to more specific terms (46):
- Ank3 (ankyrin 3, epithelial)
- Aplp1 (amyloid beta precursor like protein 1)
- Arhgap15 (Rho GTPase activating protein 15)
- Bdnf (brain derived neurotrophic factor)
- Cd164 (CD164 antigen)
- Cdh6 (cadherin 6)
- Cdh7 (cadherin 7, type 2)
- Cdh9 (cadherin 9)
- Coro1c (coronin, actin binding protein 1C)
- Crybb2 (crystallin, beta B2)
- Ctnnb1 (catenin beta 1)
- Dab1 (disabled 1)
- Dixdc1 (DIX domain containing 1)
- Dscam (DS cell adhesion molecule)
- Eml4 (echinoderm microtubule associated protein like 4)
- Fam3c (FAM3 metabolism regulating signaling molecule C)
- Flrt3 (fibronectin leucine rich transmembrane protein 3)
- Flt3 (FMS-like tyrosine kinase 3)
- Fzd9 (frizzled class receptor 9)
- Gjc2 (gap junction protein, gamma 2)
- Hapln4 (hyaluronan and proteoglycan link protein 4)
- Igsf21 (immunoglobulin superfamily, member 21)
- Lnx1 (ligand of numb-protein X 1)
- Lrrtm1 (leucine rich repeat transmembrane neuronal 1)
- Lrrtm2 (leucine rich repeat transmembrane neuronal 2)
- Lrrtm4 (leucine rich repeat transmembrane neuronal 4)
- Mef2a (myocyte enhancer factor 2A)
- Mef2d (myocyte enhancer factor 2D)
- Mpp4 (membrane protein, palmitoylated 4 (MAGUK p55 subfamily member 4))
- Nfia (nuclear factor I/A)
- Nwd1 (NACHT and WD repeat domain containing 1)
- Pcdhb
- Pcdhb15 (protocadherin beta 15)
- Pcdhb19 (protocadherin beta 19)
- Pcdhb22 (protocadherin beta 22)
- Pcdhb3 (protocadherin beta 3)
- Pde11a (phosphodiesterase 11A)
- Pdgfa (platelet derived growth factor, alpha)
- Pou2f2 (POU domain, class 2, transcription factor 2)
- Ppt1 (palmitoyl-protein thioesterase 1)
- Slc32a1 (solute carrier family 32 (GABA vesicular transporter), member 1)
- Tcf12 (transcription factor 12)
- Tnfrsf17 (tumor necrosis factor receptor superfamily, member 17)
- Tnfsf13 (tumor necrosis factor (ligand) superfamily, member 13)
- Trerf1 (transcriptional regulating factor 1)
- Trim2 (tripartite motif-containing 2)

Structure: hippocampus CA3
Identifier: EMAPA:32770
Parent terms: part of hippocampus region
Child terms with annotated genes: CA3 pyramidal cell layer (97)
